Cell type: multiciliated epithelial cell of the bronchus, main bronchus
Species: Homo sapiens
Database: Human Reference Atlas ASCT+B tables
Located in: epithelium of main bronchus
Organ: main bronchus

Gene markers (10):
CDH1 DNAH12 DYNLRB2 ELF3 EPCAM FOXJ1 FXYD3 RSPH1 TSPAN1 TUBB4B

Protein markers (4):
- CDHR3 (cadherin related family member 3)
- CDH1 (cadherin 1)
- CDHR4 (cadherin related family member 4)
- FOXJ1 (forkhead box J1)
